Organism: Homo sapiens
Source: miEAA, GO Annotations mature

microRNAs (1):
hsa-miR-26b-5p

microRNA set: negative regulation of defense response to virus (GO:0050687)
